Organism: Mus musculus
Source: miEAA, GO Annotations indirect mature

microRNAs (61):
mmu-miR-17-5p, mmu-miR-758-3p, mmu-miR-196b-5p, mmu-miR-374c-5p, mmu-miR-196a-5p, mmu-miR-485-5p, mmu-miR-370-3p, mmu-miR-378a-3p, mmu-miR-698-3p, mmu-miR-669a-3p, mmu-miR-124-3p, mmu-miR-425-5p, mmu-miR-466q, mmu-miR-301b-3p, mmu-miR-3095-3p, mmu-miR-466m-3p, mmu-miR-324-3p, mmu-miR-320-3p, mmu-miR-695, mmu-miR-181a-5p, mmu-miR-340-5p, mmu-miR-3080-3p, mmu-miR-669c-3p, mmu-miR-21a-5p, mmu-miR-466e-3p,
mmu-miR-1199-5p, mmu-miR-210-3p, mmu-miR-669o-3p, mmu-miR-297b-3p, mmu-miR-466d-3p, mmu-miR-1955-3p, mmu-miR-1912-3p, mmu-miR-466f-3p, mmu-miR-467f, mmu-miR-342-3p, mmu-miR-297a-5p, mmu-miR-344e-3p, mmu-miR-466a-3p, mmu-miR-669a-3-3p, mmu-let-7b-5p, mmu-miR-19b-3p, mmu-miR-692, mmu-miR-149-5p, mmu-miR-1962, mmu-miR-410-3p, mmu-miR-362-5p, mmu-miR-377-3p, mmu-miR-24-3p, mmu-miR-9-5p, mmu-miR-3069-3p,
mmu-miR-143-3p, mmu-miR-344d-3p, mmu-miR-466o-3p, mmu-miR-126a-5p, mmu-miR-467g, mmu-miR-3071-5p, mmu-miR-26a-5p, mmu-miR-136-5p, mmu-miR-223-3p, mmu-miR-541-5p, mmu-miR-186-5p

microRNA set: glycosaminoglycan binding (GO:0005539)
